Gene set: MAP3K7
Organism: Homo sapiens
Source: Harmonizome dataset KEA Substrates of Kinases
Set type: kinase
Association: substrate-kinase associations from low-throughput or high-throughput phosphoproteomics data
Measurement: association by data aggregation
mitogen-activated protein kinase kinase kinase 7. The protein encoded by this gene is a member of the serine/threonine protein kinase family. This kinase mediates the signaling transduction induced by TGF beta and morphogenetic protein (BMP), and controls a variety of cell functions including transcription regulation and apoptosis. In response to IL-1, this protein forms a kinase complex including TRAF6, MAP3K7P1/TAB1 and MAP3K7P2/TAB2; this complex is required for the activation of nuclear factor kappa B. This kinase can also activate MAPK8/JNK, MAP2K4/MKK4, and thus plays a role in the cell response to environmental stresses. Four alternatively spliced transcript variants encoding distinct isoforms have been reported. [provided by RefSeq, Jul 2008] (NCBI Entrez Gene Database, 6885)
Link: http://www.ncbi.nlm.nih.gov/gene/6885

Genes (23):
IKBKB KSR1 HDAC4 HIPK2 MAPK8 HDAC5 CNTN2 MAP3K5 MAP3K7 MAP3K3 UBB STRADB TGFBR1 MAP4K1 MAP2K6 PRKAA2 CHUK MAPK8IP1 MAP2K4 GPR25 PTPN3 HDAC7 SMAD3
